# Downregulated genes in TRIM28 KO over WT CD4 T cells activated for 24hrs with aCD3 and aCD28

Organism: Homo sapiens
Source: Enrichr library Enrichr Users Contributed Lists 2020
Set type: gene lists contributed by users
Resource: https://maayanlab.cloud/Enrichr

Genes (285):
AASDHPPT, ABCD3, ABCG2, ABI2, ACSL6, ADAM15, ADAMTS6, AHR, ANXA4, AOC3, ARHGAP21, ASPM, ASTE1, B4GALNT4, BBS12, BCL2L1, BCL6B, BEND3, BMPR2, BORA, BTG3, CASK, CCDC124, CCDC141, CCDC86,
CCDC88A, CCL18, CCL3, CCL3L1, CCL3L3, CCL4, CCL4L1, CCL4L2, CCNA2, CCNE1, CD40LG, CD99, CDC42BPB, CDK1, CDKL5, CENPV, CENPW, CEP85L, CHAC2, CHCHD4, CHD7, CKAP2L, CKAP4, COPRS, COQ7,
CPD, CRTAM, CRY1, CTH, CTNNAL1, DBF4, DDX20, DDX51, DNA2, DNPH1, DUSP6, E2F6, E2F8, ECE2, EEA1, EGR3, EIF5A2, ELL2, ENTHD1, EOMES, ESCO2, FABP5, FABP5P3, FAM185A, FAM204A,
FAM221A, FANCB, FANCF, FARP1, FASTKD2, FASTKD3, FNIP2, FOXP4, FRRS1, FRRS1L, FUNDC2, GAS2L3, GCAT, GFER, GFOD1, GPN2, GSTO1, GTPBP10, HEG1, HIRIP3, HK2, HMGCS1, HNRNPLL, HPDL, HSD17B7,
HUS1, IFI30, IFIH1, IFITM2, IFITM3, IFT57, IGSF9, IL1A, IL2, IRAK1BP1, IRAK2, IRF8, ITGA5, ITGB1, KANK3, KCNK10, KCNQ5, LANCL3, LIPG, LRP5, LYPD6B, MAP9, MAPK12, MARCKSL1, MASTL,
MCUR1, MDFIC, METTL1, MID1IP1, MIR155, MIR17HG, MIR18B, MIR19A, MIR20A, MIR421, MLKL, MND1, MNDA, MRPL11, MRPL2, MRPL3, MRPL50, MTX3, MYO10, MYO9A, NAB2, NAMPT, NDUFAF1, NDUFAF4, NEFH,
NEK4, NFKBID, NKRF, NME4, NOM1, NOMO1, NOMO2, NOMO3, NUDT19, NUDT4, NUP37, NXT1, ORC1, P2RY1, PARD6B, PARPBP, PCGF2, PDCD1, PDGFB, PDSS1, PKP4, PLK2, PLK3, PLXNA3, PLXNB2,
PLXND1, POLR2D, POLR3D, POLR3H, POP1, PPAN, PPAN-P2RY11, PRICKLE1, PRKAR2A, PRMT6, PRPS1, PSMG1, PSRC1, PTER, PTGER2, PTGFRN, PTK2, PTPN11, PTPRS, PUS7L, PYCR2, PYHIN1, QRSL1, QSER1, RAB34,
RAPH1, RGS2, RILPL2, RNASEH1, RPL12, RPL18A, RPP25, RPP38, RPS19, RPS19BP1, RRAGB, RRP8, RRS1, RUMY1, RUMY2, RUMY3, RUMY4, RUVBL1, RXRA, RYBP, SBF2, SDF2L1, SFMBT2, SLC25A13, SLC25A33,
SLC29A2, SLC36A4, SLC39A10, SLC5A6, SLC9A5, SLC9B2, SMN1, SMN2, SMYD2, SMYD5, SNHG3, SNHG7, SPIN4, ST3GAL1, ST6GALNAC4, STARD4, STAU2, SUV39H2, TAF1A, TAL2, TBX21, THY1, TIMCC, TLE3, TMEM11,
TMEM245, TMEM38B, TMEM97, TNFSF14, TOP1MT, TRAIP, TRAT1, TRIM28, TRIP13, TRMT10A, TROAP, TSEN15, TSEN54, TSR1, TSR2, TYW3, UBTD2, UBXN2A, UCK2, USP2, USP31, USP46, WDR54, WDR75, WFS1,
XPO4, XPOT, XYLB, YARS2, YDJC, ZBTB32, ZCCHC10, ZDHHC23, ZIK1, ZNHIT6
